immunodeficiency 53
Drosophila melanogaster, Alliance of Genome Resources disease annotations

A combined T cell and B cell immunodeficiency characterized by recurrent upper and lower respiratory infections, increase in the CD4+ T cell to CD8+ T cell ratio, impaired T-cell proliferative responses to multiple antigens, and impaired ability to produce specific immunoglobulins that has material basis in homozygous or compound heterozygous mutation in the RELB gene on chromosome 19q13.32.

Identifier: DOID:0111992
Synonyms: IMD53
Parent terms: is a autosomal recessive disease; is a combined T cell and B cell immunodeficiency
Evidence codes: IEA electronic annotation

Associated genes (2):
- dl (dorsal): implicated via orthology, IEA based on RELB (Hsa)
- Dif (Dorsal-related immunity factor): implicated via orthology, IEA based on RELB (Hsa)
